TCF15 (transcription factor 15)
Homo sapiens, ChEA3 tissue library, retina

Content: genes co-expressed with the factor in samples of this tissue

Co-expressed genes (300):
MTCO1P49, RP11-126O22.6, RP11-126O22.3, RP11-126O22.4, FTH1P14, RP11-126O22.11, RP11-126O22.5, RP11-126O22.1, RP11-126O22.9, RP11-126O22.7, RP11-126O22.2, RP11-126O22.10, PRAMEF35P, ZNF519P2, FAM47A, PRAME, RP11-126O22.8, AC079325.5, IGHV3-22, RP11-432M8.2, AC136616.3, ARL2BPP1, NMNAT1P2, CTD-2195M18.2, RP1-20N18.10,
CT47A11, B4GALNT2P1, HRH3, RP11-81M19.1, FAM166AP2, KIF19, MEIOB, FTHL17, RP1-90J4.2, RP11-809F4.4, PIEZO1P1, RP11-432L12.1, RP11-810K23.7, RP4-608O15.4, RP11-528A4.3, SOCS2P1, IGHVIII-38-1, OR4C49P, AC103563.6, OR6C73P, NEK4P3, MFNG, MBD3L3, CD7, SLC38A5,
RP1-37N7.5, RP11-746M1.8, SP9, IGLVIVOR22-1, ASMT, IGHVIII-13-1, PYY, OR11N1P, EVX2, OR4K6P, AC092568.1, PTCH2, IGHVII-30-1, MTND4LP19, PPP1R27, CSHL1, HBQ1, SPATA31E2P, IGLC4, RAC3, RP11-390F10.3, IGHV3-33-2, RP11-110F24.1, RP3-477M7.6, RP11-1109M24.12,
SIGLEC27P, NPW, KCNN1, FAM163B, RP11-118M12.2, HAS1, MBD3L2, OR4S1, ABCD1P2, SLC20A1P3, CT476828.21, CT476828.5, ZFYVE9P2, RP11-403N16.5, FTH1P26, OR10B1P, GFRA3, BCAS2P3, RP11-196G18.1, PPP1R26P3, NOS2, YPEL5P3, PHB1P17, DUXAP3, SDK2,
KRABD5P1, RP11-369J21.11, CACNA1G, AC008746.10, CTD-2200P10.1, OR51AB1P, HSPE1P20, TMEM97, GAPDHP54, EYA2, RP11-429P7.1, TTI2, KCNH6, DEFB110, BTBD17, PHF21B, RP11-416L21.2, OPRL1, ISL2, CSKMT, IGLL3P, KCNS3, DLL3, RPL36AP6, TMEM190,
CACNA1H, CRELD2, ATP5PD, GXYLT1P2, AC009969.1, INHBE, MATK, HS3ST4, RPL38, DUS1L, AC003045.1, LY6L, ENSAP1, MRPS23, MTND2P7, RP11-498M14.2, IGDCC3, LLGL2, SLC17A9, KRTAP10-3, RP11-57A24.2, RAD51C, VN1R10P, XTBD1, CT476828.20,
DEFB106B, SLC20A1P2, CLPTM1LP1, RP11-118H4.3, RP11-338N12.1, MPPED1, RP11-92C4.4, RP11-10F11.4, KRTAP10-9, GNG4, LIMD2, TRIM65, RP11-444B24.2, ACE, RP11-59E19.3, FBLL1, HYAL6P, PLD6, H2BC26, ZDHHC22, NTSR1, OR8V1P, GRIN2D, DMBX1, AC008069.2,
LHX3, DSCR4, RP11-402P6.9, OR7E16P, RAPGEF5, SACK1A, CHODL, NANOGP10, RP11-432M8.15, GCSHP2, SH2D2A, PPP1R26P2, GJC2, ZNF75A, RP11-250H24.7, NAT9, HIC2, TSEN54, CAMKV, TRIM49C, ACTN3, FOXK2, FAM90A22, AC114755.4, HES6,
ACTC1, OR8L1P, SEZ6, AC079807.1, RP4-590F24.1, UBE2O, NPTX1, SSU72L5, JPT1, CRABP2, HM190170.1, HLA-DRB8, NCAPH2, H3C12, SYNDIG1, RBP4, VTA1P2, RP11-351E7.2, MTNAP1, TRBV22-1, HMGN1P5, DOC2A, TBC1D16, NOL11, GEN1,
CTD-2503O16.3, FAM90A27P, CTD-3018O17.6, OR10D1P, KRT128P, ACTG1P21, SSU72L6, CITED1, JAG2, NT5M, RP11-361M10.4, MCC, EIF4A3, PDE9A, DDN, KCNK12, FAM81A, CNIH4, RBFOX3, OR4C16, RPSAP31, AC004556.1, F12, HDAC5, RPSAP28,
PLLP, RP4-667H12.4, KCTD17, ATP5MC1, RANBP1, CCDC92B, OR7E155P, RP1-20N18.4, PLPPR5, TEX14, CCDC88C, QRFPR, GABRQ, SYNGR4, H2BC27P, PNMT, RP11-432M8.11, DUSP2, SUSD2, IGF2BP1, RP11-432M8.9, RP11-366M4.19, RP11-401E14.3, OR4H12P, H3C6,
RAX, MTND4LP21, RP11-543E8.2, FOXJ1, E2F1, AC068137.13, KB-288A10.17, COCH, FAM163A, SCML2, RXRG, LRFN1, RPS15AP9, PPIL1, FAAHP1, GEMIN5, PRR20C, INSM2, RP11-629O4.1, OR11Q1P, RPS23P7, EPHA8, RPL19P14, NME1, SMIM17
